# GNAT3

Organism: Homo sapiens
Source: Harmonizome dataset Pathway Commons Protein-Protein Interactions
Set type: interacting protein
Association: protein-protein associations from low-throughput or high-throughput protein-protein interaction data
Measurement: association by data aggregation

guanine nucleotide binding protein, alpha transducing 3.  (NCBI Entrez Gene Database, 346562)

Genes (375):
AARS1, ABCD1, ACLY, ACOT8, ACTG1, ACTG2, ACTN1, ACTN2, ACTN3, ACTN4, ADK, AFG3L2, AGPAT5, AHCY, AIMP1, ALAD, ALDH18A1, ALDH1L2, ALDH2, AP1B1, AP2B1, AP3B1, APEH, ARHGAP4, ARHGEF2,
ARHGEF7, ATAD1, ATAD3A, ATAD3C, ATG7, ATL3, ATP1A1, ATP1A2, ATP1A3, ATP1A4, ATP2A1, ATP2A2, ATP2A3, ATP2B1, ATP2B2, ATP2B3, ATP2B4, ATP4A, ATP5F1B, ATP6V1A, ATP6V1B2, ATP6V1H, ATXN10, BABAM2, BAG6,
BEGAIN, BUB3, BZW2, CAMK2D, CAND1, CANX, CAP1, CAPN2, CAPZA1, CARD9, CARS1, CAT, CCT2, CCT3, CCT5, CCT6A, CCT7, CCT8, CDC37, CHI3L1, CKAP4, CLGN, CLTC, CNOT10, CNOT11,
CNOT3, COLGALT1, COPA, COPB1, COPB2, COPE, COPG1, COPG2, CORO7, CPSF6, CPT1A, CSDE1, CSE1L, CSTF3, CTPS1, CTPS2, CUL4A, CUL4B, CYC1, CYFIP1, CYFIP2, CYRIA, CYRIB, DARS1, DCTN2,
DDB1, DDOST, DHCR24, DHCR7, DHX15, DHX9, DLST, DNAJA1, DNAJA2, DNAJC9, DNM1, DNM1L, DNM2, DNM3, DOCK8, DPYSL2, DYNC1I2, DYNC1LI2, EEF1D, EEF1G, EEF2, EFTUD2, EIF3B, EIF3D, EIF3F,
EIF3H, EIF4A1, EIF4A2, EIF4G1, EIF4G3, ELMO2, ERGIC3, ERLIN1, ERLIN2, ESYT1, ESYT2, EXOC5, FAF2, FAR1, FASN, FDFT1, FKBP8, GALK1, GARS1, GART, GFPT1, GFPT2, GMPS, GNA12, GNA13,
GNAI1, GNAI2, GNAI3, GNAL, GNAO1, GNAS, GNAT1, GNAT2, GNB1, GNB2, GNB4, GNG13, GRK2, GRK3, HADHA, HADHB, HARS1, HAT1, HAUS1, HAUS2, HAUS3, HAUS4, HAUS5, HAUS6, HAUS7,
HAUS8, HEATR3, HNRNPD, HNRNPH1, HNRNPM, HNRNPR, HSP90AA1, HSP90AA2P, HSP90AA4P, HSP90AB1, HSP90AB2P, HSP90AB4P, HSP90B1, HSPA9, HSPD1, IARS1, IDH1, IDH2, IKBIP, IKBKB, IKBKG, ILKAP, IMMT, IMPDH2, IPO5,
IPO7, IPO8, IPO9, ITGB2, KARS1, KCTD12, KHSRP, KIF5A, KIF5B, KIF5C, KLC1, KPNB1, KTN1, LANCL1, LARS1, LCP1, LMAN2, LPCAT1, LPCAT2, LRPPRC, LRRC8C, M6PR, MAPK1, MARS1, MCM2,
MCM4, MCM6, MOGS, MSH2, MTA2, MYH9, MYO1E, MYO1F, NCAPG, NCKAP1L, NCSTN, NDUFS1, NEK9, NIBAN1, NOMO1, NONO, NRDC, NSF, NUCLEOLIN, OGDH, OGDHL, OLA1, OPLAH, OTULINL, PABPC1,
PABPC3, PABPC4, PAICS, PCBP1, PCBP2, PCM1, PDCD6IP, PDHA1, PDHB, PDIA6, PFKL, PFKP, PHGDH, PLAA, PLIN3, PLOD1, PLS1, PLS3, POLD1, PPA2, PPP1CA, PPP1CB, PPP1CC, PPP2CB, PPP2R2A,
PPT1, PRKACA, PRKACB, PRKAG1, PRKCD, PRKDC, PRMT1, PRMT5, PRR4, PSMC3, PSMC4, PSMC5, PSMC6, PSMD1, PSMD11, PSMD12, PSMD13, PSMD14, PSMD2, PSMD3, PSMD6, PSMD7, PTK2B, QARS, RARS1,
RBBP4, RNH1, RNPEP, RPLP0, RPS6KA1, RPS6KA2, RPS6KA3, RRM1, SART3, SCAMP3, SCCPDH, SCFD2, SCYL1, SDHA, SEC23B, SEC63, SERPINB8, SERPINH1, SF3A1, SFXN3, SH3BP1, SLC1A5, SLC25A12, SLC25A13, SLC25A24,
SLC3A2, SLC7A5, SMARCB1, SNTA1, SQOR, SRPRA, SSBP1, STAT3, STXBP2, SUN2, SURF4, SYNCRIP, TARS1, TECR, TIMM50, TMPO, TNPO1, TNPO2, TPP1, TRAP1, TRIM28, TRIP13, TUBAL3, TUBB1, TUBB3,
TUBB4A, TUBB8, TUBG1, TUFM, UBA1, UBA7, UBC, UBE3C, UQCRC2, USP15, VARS1, VCP, VDAC2, VPS35, WASHC5, WDR77, XPO1, XPO4, XPO7, XPOT, XRCC4, XRCC5, XRCC6, ZMPSTE24, ZWILCH

Link: http://www.ncbi.nlm.nih.gov/gene/346562
